Organism: Homo sapiens
Source: miEAA, NPInter mature

microRNAs (1):
hsa-miR-132-3p

microRNA set: CYP1A2
